Organism: Homo sapiens
Source: Harmonizome dataset Achilles Cell Line Gene Essentiality Profiles
Set type: cell line
Association: gene-cell line associations by sensitivity of cell line to gene knockdown
Measurement: relative cell proliferation

Increased fitness (257):
ISL1, AKR7A2, AKR7L, PCDH11Y, AKR7A3, PISD, DGKQ, TAF10, COX4I1, KAT2B, AKR7A2P1, HNRNPK, CYP51A1, SYCP2L, PRAG1, FXYD1, CD72, MKRN3, CTSE, UCK1, DHRS13, MARF1, LMBR1, C5, KRTAP5-2,
ACOT4, TEAD3, TPK1, PCDH11X, GPR155, PDE6B, PRKCE, NAAA, ESRRA, FCRLA, IL12RB1, RARS1, WDR18, ST13, SRM, ATP5MF-PTCD1, SDHC, TSC2, DMBX1, SNAPC2, GPR83, HNF4G, HCRTR2, DSTYK, BMP8A,
PLSCR3, ZNF581, COX6B1, HBG1, PTPRN2, LEP, SFTPB, PRDM7, CBFB, CYBA, WDR83, RPS4X, TOPBP1, MRPL38, TRIB3, TRIM27, IQGAP1, IL26, AGFG1, GAK, DNAI1, RSPH1, LOXL4, PRRG4, TMEM209,
IGF1R, TRIM24, CD36, IL4, LEO1, OR52L1, AUP1, ANTXR2, OR7G2, SNRPA1, MXRA5, ARSF, ALAS1, RNF212, RPS6KA4, SLC31A1, GRIN2B, MVD, PIN1P1, TRIM50, ZNF32, SUB1, USP9X, LOC256374, CPE,
SLC5A3, BARHL1, KIR2DS4, FOXP2, RGS19, TUBG1, HRH2, GJA3, MAP2K6, EFHD1, RNASET2, ST8SIA6, PQBP1, CDH3, GTF2A1L, TRIM23, GABRA3, ALDH8A1, ACTR3B, SMG6, IMPG2, POP7, TRAF3, POU2F3, NAV3,
EIF2D, RAB11FIP5, PLXNB2, TSLP, XPOT, BATF2, PLXNA1, AP3D1, ZNF234, NAPSA, LOC652119, MAP7D1, DDX52, MRPL37, MCM2, UCK2, CRADD, ZNF568, UGT1A7, ZNF248, NOTCH3, POLR2B, NKX2-5, ZNF707, UGT1A1,
CD163, MICAL3, HNF1A, CETP, ADCK1, OR2G3, ALDH7A1, KCTD3, NUCKS1, CABP5, CRCP, NDUFAF1, THRA, UQCRC1, SPPL2A, STON1-GTF2A1L, AQP12A, BLOC1S1, COX7C, RGS18, LGSN, TLE5, CXCL6, PLCB4, AFF4,
ADNP, APBB1, MCTP2, BRMS1, PPARD, TPO, PLPP4, OR13A1, REXO2, ABCC8, NEDD8, SRCAP, SLC10A1, LCK, ARF1, HERC1, DAP, ADRB3, EEF1A1, HOXC5, FADS6, YPEL2, RYR1, ADCYAP1R1, ARPC4,
PLA2G3, INTS12, ZNF835, RGS16, WFDC10B, SLC19A3, BOK, TUBA3C, UGT2A1, CADM3, INPP5F, CIITA, HSDL2, KDM3A, DSG1, SSTR2, HAL, TPR, PIP5K1C, PURA, UBE2A, ADGRE2, SLC30A1, UBQLN1, TAF8,
HPGDS, SLC30A9, SLC6A20, TOMM40, CYP1A2, PRPH2, ADPGK, PSMC4, DDX6, RNF19B, C19orf48P, ADAM9, CDS1, INSM1, EPB41, CACNA1I, BRCA1, MMP14, ZNF773, SPTAN1, ATP13A2, WWTR1, ECHS1, COL4A2, RBM15,
PCDHB10, BIRC2, ZBTB22, ZNF200, TMLHE, PRPF18, TFB1M

Decreased fitness (263):
SLC1A7, PDE6D, HMMR, BMAL1, FGF21, ZNF563, CWF19L1, ZNF805, PDE1A, CAD, CRKL, NTRK3, EPB41L1, TAF1B, EBAG9, RNF25, CHD1, SNTB1, NECTIN2, CBFA2T3, SLC35D4, TBC1D25, NRP2, MDFI, PPA1,
SMARCA5, PIK3R1, FBXO5, RAX, SFN, SRRM2, NACA4P, GNA11, RAPGEF1, CTPS2, EN2, PRMT6, ELMO2, NOXA1, CDC25B, IFI16, CTRL, TTC23, ESCO1, ABHD10, MYO3B, APOH, TBL1XR1, TTF2, SAG,
TUBB4B, ZNF141, BMP3, PRICKLE1, FOXC1, IMPA2, MSANTD2, FNDC3B, PSMA6, DDX49, LRRK2, GPX1, FAM120A, FOXK1, CABP1, DBNL, SEMA3A, MAPK1, SULF1, BCL2L1, MEN1, NDUFB8, PFN1, PGK2, GNA13,
MELK, CAPS2, WSB2, LOC100508408, SDS, P2RY6, STRN3, EHMT2, SEC24D, IRAG2, PRKX, PRODH, TLR5, ZFYVE16, BCCIP, BRCC3, POU1F1, TADA3, RPRD1A, PPP1R15B, DHX58, MYBL1, PPP1R7, SP3, ARHGAP24,
PHF11, ANGPT2, FOXD2, WT1, RPS13, GMPS, TNPO3, LHX5, GPR142, EGR3, ZNF140, HMOX2, TRAFD1, IDH3B, IL9R, PHKB, ACHE, IL17RC, TSPAN17, SNAPC1, CX3CL1, COXFA4L2, PHB1, PDE9A, FGFR3,
TEAD1, RET, THRB, SCARF1, MYF6, PGP, PRSS12, RNF144A, DRD3, PAICS, RFC1, FASN, SSX7, OR2T1, NF1, ABO, TWIST1, LMNA, C17orf75, SLC17A7, SLITRK5, PLCD3, BPTF, KCTD7, OCM,
SLC35B4, TTLL4, ICMT, TNFSF14, KAT6A, LARGE1, PIK3CD, MED13L, ZNF436, ZNF555, ZWILCH, CEACAM1, SLC16A1, OXCT2, OXSM, NDUFB9, KIF1B, GRK4, FGFR1, GAPDHS, ZNF432, PROC, SORCS3, SLC39A12, SSX3,
YBX1, MERTK, NDUFB10, PRDM12, TPMT, PDXK, CD209, UBA2, EFHC1, ARSJ, APOO, PSMC3, GABPB1, NR3C1, UGT2B17, ZNF148, TGFB1I1, DTX3L, GOLGA4, RHOB, PRPSAP2, DHX29, SERHL, AGBL3, ACTL8,
SLC6A4, RPTOR, RACGAP1, CRX, RNASEH2A, KIF13B, EGLN1, MRPS21, SLC4A8, MAP3K15, CDH20, CACNB4, TCF19, SNAPIN, PCDHB11, H2AC20, GRB10, TNFAIP8, PTGS1, LBX1, CNGA2, TBX5, SLC15A2, LUC7L2, LSM2,
SLC25A13, EIF3H, WIF1, RPS18, CDK6, ERP44, PRICKLE4, IL3RA, CLSTN2, ZNF100, UBL4B, ADH1B, PPP1R16B, UBXN8, CP, KARS1, GFOD1, DPP6, DMTF1, HESX1, ARL13B, TUFT1, GTF3C3, ADAMTS10, CAMK2G,
PSEN2, H2AC8, ZNF207, H2AC25, PTPN1, OR52B2, PTPRM, GNB1L, HYOU1, APOBEC3G, METAP2, IL10RB, CSF3R

Set: HCC364
cell line derived from lung (Cancer Cell Line Encyclopedia)
